Gene list: Fusion Of Vertebral Bodies MP:0004612
Species: Mus musculus
Database: Enrichr library MGI Mammalian Phenotype Level 4 2024
Set type: genes associated with a phenotype
Resource: http://www.informatics.jax.org/

Genes (11):
- Noto (notochord homeobox)
- Uncx (UNC homeobox)
- Tbx1 (T-box 1)
- Tbx6 (T-box 6)
- Nrarp (Notch-regulated ankyrin repeat protein)
- Plxnd1 (plexin D1)
- Bmp7 (bone morphogenetic protein 7)
- Enpp1 (ectonucleotide pyrophosphatase/phosphodiesterase 1)
- Hes7 (hes family bHLH transcription factor 7)
- Psph (phosphoserine phosphatase)
- Cert1 (ceramide transporter 1)
